# vacuolar acidification

Organism: Danio rerio
Source: Gene Ontology annotations
Aspect: biological process
Evidence codes: IBA biological aspect of ancestor

Any process that reduces the pH of the vacuole, corresponding to an increase in hydrogen ion concentration.

Genes annotated directly: involved in, IBA (7):
atp6v0a1a, atp6v0a1b, atp6v0a2a, atp6v0d1, si:ch73-173p19.2, tcirg1a, vma22

Further genes annotated to more specific terms (3):
- atp6v1h (ATPase H+ transporting V1 subunit H)
- cln6a (CLN6 transmembrane ER protein a)
- snapin (SNAP associated protein)

Identifier: GO:0007035
Parent terms: is a intracellular pH reduction
Child terms with annotated genes: lysosomal lumen acidification (3)
